Organism: Mus musculus
Source: Alliance of Genome Resources curated wild-type expression
Aspect: anatomical structure

Genes expressed here (3):
- Esrp1 (epithelial splicing regulatory protein 1): (TS20, RNA in situ) PMID:28363736
- Mpzl2 (myelin protein zero-like 2): (TS20, RNA in situ) PMID:28363736
- Trim29 (tripartite motif-containing 29): (TS20, RNA in situ) PMID:28363736

Further genes annotated to more specific terms (5):
Pdgfc, Erbb4, Krt36, Ube3b, Wnt9b

Structure: nasal process epithelium
Identifier: EMAPA:35960
Parent terms: is a nasal epithelium; part of nasal process
Child terms with annotated genes: latero-nasal process epithelium (1); medial-nasal process epithelium (2); fronto-nasal process epithelium (3)
